# nuclear outer membrane

Organism: Dictyostelium discoideum
Source: Gene Ontology annotations
Aspect: cellular component
Evidence codes: IDA direct assay; IEA electronic annotation; ISS sequence or structural similarity

The outer, i.e. cytoplasm-facing, lipid bilayer of the nuclear envelope; continuous with the endoplasmic reticulum of the cell and sometimes studded with ribosomes.

Genes annotated directly (5):
- DDB_G0278115 (DUF829 family protein): located in, IEA
- erg24 (Delta-sterol reductase): located in, IDA PMID:31840788
- nutf2 (nuclear transport factor 2): located in, ISS; IEA
- DDB_G0287165 (AAA ATPase domain-containing protein): is active in, IDA PMID:35298348
- sun1 (SUN domain-containing protein 1): is active in, IDA PMID:19632001

Identifier: GO:0005640
Synonyms: nucleus outer envelope; perinuclear membrane
Parent terms: is a nuclear membrane; is a organelle outer membrane; part of nuclear outer membrane-endoplasmic reticulum membrane network
